Gene class: Elevated expression in Thyroid Carcinoma (TCGA) (cancer)
Species: Homo sapiens
Database: Human Protein Atlas

Genes (269):
- ADGRF5 (adhesion G protein-coupled receptor F5): (group enriched, 28.9 pTPM)
- ADIG: (cancer enhanced, 1.0 pTPM)
- AFAP1L2: (cancer enhanced, 82.9 pTPM)
- AGER: (group enriched, 12.1 pTPM)
- ALK: (group enriched, 1.8 pTPM)
- ARHGAP36: (cancer enriched, 113.7 pTPM)
- ARHGAP6: (group enriched, 11.7 pTPM)
- ARMCX2: (cancer enhanced, 93.7 pTPM)
- ARMCX3: (cancer enhanced, 168.0 pTPM)
- ATOH8: (cancer enhanced, 5.9 pTPM)
- ATP13A4: (cancer enhanced, 65.2 pTPM)
- ATP8A1: (cancer enhanced, 13.7 pTPM)
- B3GAT1: (group enriched, 16.9 pTPM)
- BEX2: (cancer enhanced, 135.5 pTPM)
- BHLHE41: (cancer enhanced, 119.5 pTPM)
- BMAL1: (cancer enhanced, 19.5 pTPM)
- BMP8A: (cancer enhanced, 30.1 pTPM)
- C16orf89: (group enriched, 305.7 pTPM)
- C4A: (group enriched, 27.1 pTPM)
- CACNA1I (calcium voltage-gated channel subunit alpha1 I): (cancer enriched, 3.2 pTPM)
- CAMK2B: (cancer enhanced, 18.4 pTPM)
- CARNS1: (group enriched, 17.5 pTPM)
- CBLN1: (group enriched, 15.5 pTPM)
- CCDC187: (cancer enhanced, 5.0 pTPM)
- CCDC85A: (cancer enhanced, 4.9 pTPM)
- CDH4 (cadherin 4): (group enriched, 1.9 pTPM)
- CDKL2: (group enriched, 3.1 pTPM)
- CIB4: (group enriched, 1.9 pTPM)
- CITED1: (cancer enriched, 489.0 pTPM)
- CLDN16: (group enriched, 59.8 pTPM)
- CLIC3: (cancer enhanced, 309.5 pTPM)
- CLU: (cancer enhanced, 13243.9 pTPM)
- CNMD: (group enriched, 7.9 pTPM)
- CNTN6: (group enriched, 5.8 pTPM)
- COL4A3: (group enriched, 9.3 pTPM)
- COL8A1: (cancer enhanced, 84.3 pTPM)
- COL8A2: (cancer enhanced, 38.2 pTPM)
- COL9A3: (cancer enhanced, 77.8 pTPM)
- CORO6: (cancer enhanced, 13.9 pTPM)
- CPAMD8: (cancer enhanced, 34.3 pTPM)
- CRHBP: (group enriched, 2.3 pTPM)
- CRLF1: (group enriched, 100.3 pTPM)
- CRLF2: (cancer enhanced, 1.6 pTPM)
- CRYGN: (cancer enriched, 41.5 pTPM)
- CST6: (group enriched, 419.9 pTPM)
- CTNNAL1: (cancer enhanced, 129.9 pTPM)
- CTSB: (cancer enriched, 2281.8 pTPM)
- CTXND1: (cancer enhanced, 7.9 pTPM)
- CYRIA: (cancer enhanced, 30.9 pTPM)
- CYSLTR2: (cancer enhanced, 15.9 pTPM)
- DAPK2: (cancer enriched, 153.6 pTPM)
- DAPL1: (group enriched, 165.8 pTPM)
- DCSTAMP: (cancer enriched, 64.9 pTPM)
- DEFB131A: (cancer enriched, 4.1 pTPM)
- DGCR6: (cancer enhanced, 39.4 pTPM)
- DGKI: (group enriched, 2.5 pTPM)
- DIO1: (group enriched, 85.2 pTPM)
- DIO2: (cancer enhanced, 85.2 pTPM)
- DIRAS3: (cancer enhanced, 27.3 pTPM)
- DMD: (group enriched, 21.1 pTPM)
- DMRT3: (cancer enhanced, 6.7 pTPM)
- DOCK3: (group enriched, 10.2 pTPM)
- DOCK9 (dedicator of cytokinesis 9): (cancer enhanced, 144.6 pTPM)
- DPRX: (group enriched, 7.0 pTPM)
- DRC11: (cancer enhanced, 23.5 pTPM)
- DTX4: (cancer enhanced, 90.7 pTPM)
- DUOX1 (dual oxidase 1): (cancer enhanced, 81.3 pTPM)
- DUOX2: (cancer enhanced, 137.1 pTPM)
- DUOXA1: (cancer enhanced, 105.9 pTPM)
- DUOXA2: (cancer enhanced, 46.1 pTPM)
- DUSP6: (cancer enhanced, 289.6 pTPM)
- ECRG4: (cancer enriched, 295.2 pTPM)
- EFCAB13: (cancer enhanced, 11.0 pTPM)
- EGR2: (cancer enhanced, 36.0 pTPM)
- ENSG00000206549: (cancer enhanced, 1.5 pTPM)
- ENTPD1: (cancer enhanced, 71.2 pTPM)
- ENTREP1: (cancer enhanced, 33.2 pTPM)
- EPHA4: (cancer enhanced, 20.4 pTPM)
- ERFE: (cancer enhanced, 49.3 pTPM)
- ESYT3: (cancer enhanced, 3.7 pTPM)
- FAM167A (family with sequence similarity 167 member A): (group enriched, 29.5 pTPM)
- FAM240C: (cancer enhanced, 8.3 pTPM)
- FN1 (fibronectin 1): (cancer enhanced, 3346.8 pTPM)
- FNDC1: (cancer enhanced, 51.7 pTPM)
- FOXE1 (forkhead box E1): (cancer enhanced, 122.2 pTPM)
- FRMD3: (cancer enhanced, 50.9 pTPM)
- FSCN2: (cancer enhanced, 6.5 pTPM)
- GABBR2: (group enriched, 17.8 pTPM)
- GABRB2: (cancer enriched, 20.3 pTPM)
- GAL3ST3: (group enriched, 13.2 pTPM)
- GFRA2: (cancer enhanced, 4.8 pTPM)
- GGTLC2: (cancer enhanced, 1.7 pTPM)
- GGTLC3: (cancer enhanced, 6.7 pTPM)
- GLT1D1 (glycosyltransferase 1 domain containing 1): (group enriched, 7.4 pTPM)
- GOLGA8B: (cancer enhanced, 41.4 pTPM)
- GOLGA8M: (cancer enhanced, 2.1 pTPM)
- GOLGA8O: (cancer enriched, 14.8 pTPM)
- GOLGA8R (golgin A8 family member R): (cancer enhanced, 1.4 pTPM)
- GPRASP1: (cancer enhanced, 11.9 pTPM)
- GPX3: (cancer enhanced, 2628.6 pTPM)
- GRID1: (group enriched, 3.5 pTPM)
- GRIK5: (group enriched, 11.8 pTPM)
- GRIN2C: (cancer enhanced, 6.7 pTPM)
- HHATL: (cancer enhanced, 53.5 pTPM)
- HHEX: (group enriched, 130.5 pTPM)
- HOPX: (group enriched, 356.2 pTPM)
- HPCAL4: (group enriched, 6.5 pTPM)
- ICAM5: (cancer enhanced, 3.0 pTPM)
- ID4: (cancer enhanced, 134.1 pTPM)
- IGFBP6: (cancer enhanced, 460.8 pTPM)
- IGFN1: (group enriched, 9.1 pTPM)
- IGHV3-35: (cancer enhanced, 9.6 pTPM)
- IGSF1: (cancer enriched, 352.3 pTPM)
- IKZF2: (cancer enhanced, 13.0 pTPM)
- IL33R: (cancer enhanced, 17.6 pTPM)
- INHBB: (cancer enhanced, 63.9 pTPM)
- INMT: (cancer enhanced, 41.5 pTPM)
- INPP5J: (group enriched, 159.3 pTPM)
- ISM1: (cancer enhanced, 19.2 pTPM)
- ITGA9: (cancer enhanced, 37.9 pTPM)
- ITGB3: (cancer enhanced, 54.7 pTPM)
- IYD: (cancer enriched, 163.5 pTPM)
- KCNAB1: (cancer enhanced, 23.3 pTPM)
- KCNJ15: (cancer enhanced, 124.4 pTPM)
- KCNJ16 (potassium inwardly rectifying channel subfamily J member 16): (group enriched, 191.2 pTPM)
- KCNK17: (cancer enhanced, 4.2 pTPM)
- KCNQ3: (cancer enhanced, 4.7 pTPM)
- KCTD8 (potassium channel tetramerization domain containing 8): (cancer enhanced, 1.7 pTPM)
- KHDRBS2: (cancer enhanced, 1.7 pTPM)
- KLHDC8A: (group enriched, 29.1 pTPM)
- KLHL14: (group enriched, 12.3 pTPM)
- KRT83: (cancer enhanced, 3.4 pTPM)
- KY (kyphoscoliosis peptidase): (cancer enhanced, 1.5 pTPM)
- LCA5: (cancer enhanced, 9.4 pTPM)
- LCN10: (cancer enriched, 13.5 pTPM)
- LCN12: (cancer enriched, 30.8 pTPM)
- LCN6 (lipocalin 6): (cancer enriched, 38.6 pTPM)
- LCN8: (cancer enriched, 1.5 pTPM)
- LGALS13: (cancer enriched, 1.3 pTPM)
- LGI3: (group enriched, 8.7 pTPM)
- LIPG: (cancer enriched, 73.1 pTPM)
- LMO3: (cancer enhanced, 128.8 pTPM)
- LONRF2: (cancer enriched, 20.6 pTPM)
- LPAR5: (cancer enhanced, 32.5 pTPM)
- LPCAT2: (cancer enhanced, 50.9 pTPM)
- LRP4: (cancer enhanced, 25.5 pTPM)
- LRRC2: (cancer enhanced, 9.2 pTPM)
- LRRK2: (group enriched, 33.8 pTPM)
- MATN1: (cancer enriched, 2.6 pTPM)
- MBIP: (cancer enhanced, 105.5 pTPM)
- MFSD6L: (cancer enhanced, 8.8 pTPM)
- MGAT4C: (cancer enriched, 7.1 pTPM)
- MRGPRE: (group enriched, 2.8 pTPM)
- MSMP: (cancer enhanced, 34.6 pTPM)
- MT1F: (cancer enhanced, 702.5 pTPM)
- MT1G: (cancer enhanced, 1716.0 pTPM)
- MUC15: (cancer enriched, 85.1 pTPM)
- MYL4: (cancer enriched, 40.6 pTPM)
- NELL2: (cancer enhanced, 99.7 pTPM)
- NHSL2: (cancer enhanced, 6.9 pTPM)
- NID2: (cancer enhanced, 48.6 pTPM)
- NKX2-1: (group enriched, 206.8 pTPM)
- NKX2-8 (NK2 homeobox 8): (cancer enhanced, 2.2 pTPM)
- NOD1 (nucleotide binding oligomerization domain containing 1): (cancer enhanced, 28.1 pTPM)
- NPC2: (cancer enhanced, 4543.9 pTPM)
- NPM2: (cancer enhanced, 28.6 pTPM)
- NPNT: (cancer enhanced, 340.2 pTPM)
- NTRK2: (cancer enhanced, 104.6 pTPM)
- OR2W3: (cancer enhanced, 4.1 pTPM)
- OTOS: (cancer enriched, 63.2 pTPM)
- PAX8 (paired box 8): (cancer enhanced, 344.3 pTPM)
- PBX3: (cancer enhanced, 93.7 pTPM)
- PCP4: (cancer enhanced, 200.3 pTPM)
- PCSK2: (cancer enriched, 212.6 pTPM)
- PDE1A: (cancer enhanced, 45.2 pTPM)
- PDE4C (phosphodiesterase 4C): (cancer enhanced, 2.7 pTPM)
- PDE5A: (cancer enhanced, 61.1 pTPM)
- PDE8B: (cancer enriched, 86.5 pTPM); (cancer enhanced, 2.7 pTPM)
- PDGFRL: (cancer enhanced, 58.2 pTPM)
- PDK4: (group enriched, 166.3 pTPM)
- PEBP4: (group enriched, 84.1 pTPM)
- PHEX: (cancer enriched, 8.9 pTPM)
- PHYHIP (phytanoyl-CoA 2-hydroxylase interacting protein): (cancer enhanced, 12.8 pTPM)
- PKHD1L1: (group enriched, 12.0 pTPM)
- PLPP3: (cancer enhanced, 405.4 pTPM)
- PNPLA5 (patatin like domain 5, triacylglycerol lipase): (cancer enhanced, 1.6 pTPM)
- PPP1R14C: (cancer enhanced, 77.5 pTPM)
- PRMT8: (cancer enhanced, 4.1 pTPM)
- PRR29 (proline rich 29): (cancer enhanced, 8.9 pTPM)
- PSG1: (cancer enhanced, 2.7 pTPM)
- PSG8 (pregnancy specific beta-1-glycoprotein 8): (cancer enriched, 2.3 pTPM)
- PTCHD4 (patched domain containing 4): (group enriched, 6.0 pTPM)
- RAG2: (cancer enriched, 2.3 pTPM)
- RAPGEF3 (Rap guanine nucleotide exchange factor 3): (cancer enhanced, 31.9 pTPM)
- RGL3: (cancer enhanced, 38.6 pTPM)
- RGS6: (group enriched, 5.8 pTPM)
- RGS8: (cancer enhanced, 2.0 pTPM)
- RSPH6A: (cancer enriched, 3.5 pTPM)
- RSPO4: (cancer enhanced, 9.6 pTPM)
- RTL4: (group enriched, 5.8 pTPM)
- RXRG: (group enriched, 68.4 pTPM)
- S100A1: (cancer enhanced, 1378.6 pTPM)
- S100A5: (cancer enhanced, 25.0 pTPM)
- SCEL: (cancer enhanced, 34.6 pTPM)
- SCG5: (group enriched, 53.8 pTPM)
- SCN2B: (cancer enhanced, 2.7 pTPM)
- SCN4A (sodium voltage-gated channel alpha subunit 4): (cancer enhanced, 3.3 pTPM)
- SCUBE3: (cancer enhanced, 12.7 pTPM)
- SCX: (group enriched, 52.4 pTPM)
- SELENOV: (cancer enhanced, 1.3 pTPM)
- SEMA3D: (cancer enhanced, 7.0 pTPM)
- SH3BGRL2: (cancer enhanced, 74.0 pTPM)
- SHE: (cancer enhanced, 26.8 pTPM)
- SHISA2: (cancer enhanced, 29.5 pTPM)
- SIGLEC6: (group enriched, 7.2 pTPM)
- SLC16A11: (group enriched, 10.9 pTPM)
- SLC17A5: (cancer enhanced, 73.6 pTPM)
- SLC22A31 (solute carrier family 22 member 31): (group enriched, 33.5 pTPM)
- SLC25A29: (cancer enhanced, 180.2 pTPM)
- SLC26A4: (cancer enriched, 119.3 pTPM)
- SLC26A7: (group enriched, 33.2 pTPM)
- SLC27A6: (cancer enriched, 37.6 pTPM)
- SLC30A2: (cancer enhanced, 29.1 pTPM)
- SLC30A3: (cancer enhanced, 4.0 pTPM)
- SLC34A2: (cancer enhanced, 986.8 pTPM)
- SLC4A5: (group enriched, 30.2 pTPM)
- SLC5A3: (cancer enhanced, 32.2 pTPM)
- SLC5A5: (cancer enhanced, 5.3 pTPM)
- SLIT1: (group enriched, 17.2 pTPM)
- SLIT3: (cancer enhanced, 36.8 pTPM)
- SMIM1: (cancer enhanced, 49.0 pTPM)
- SMIM10L2A: (cancer enhanced, 22.0 pTPM)
- SNX22: (cancer enriched, 78.7 pTPM)
- SNX25: (cancer enhanced, 36.1 pTPM)
- SORD: (group enriched, 73.1 pTPM)
- SPMIP8: (cancer enhanced, 5.3 pTPM)
- SRL: (cancer enhanced, 11.0 pTPM)
- ST3GAL5 (ST3 beta-galactoside alpha-2,3-sialyltransferase 5): (cancer enhanced, 103.0 pTPM)
- ST6GAL2: (cancer enriched, 31.0 pTPM)
- STK32A: (cancer enhanced, 14.6 pTPM)
- SYPL2: (group enriched, 4.1 pTPM)
- SYT12: (cancer enhanced, 33.2 pTPM)
- SYT14: (cancer enhanced, 1.2 pTPM)
- TAFA2: (cancer enhanced, 4.3 pTPM)
- TCERG1L: (cancer enriched, 59.9 pTPM)
- TENM1: (cancer enhanced, 9.7 pTPM)
- TG: (cancer enriched, 11774.7 pTPM)
- TMEM132D: (cancer enhanced, 1.4 pTPM)
- TMEM215: (cancer enriched, 8.0 pTPM)
- TMEM233: (cancer enhanced, 18.8 pTPM)
- TMPRSS6: (group enriched, 25.8 pTPM)
- TNFRSF10C: (cancer enhanced, 17.7 pTPM)
- TPO: (cancer enriched, 512.0 pTPM)
- TRDC: (cancer enhanced, 66.9 pTPM)
- TRDJ2: (group enriched, 11.3 pTPM)
- TRIM58: (cancer enhanced, 7.5 pTPM)
- TRMT9B: (cancer enhanced, 7.0 pTPM)
- TRPC5: (cancer enriched, 8.0 pTPM)
- TSHR (thyroid stimulating hormone receptor): (cancer enriched, 266.1 pTPM)
- UNC5C: (cancer enriched, 11.0 pTPM)
- UST: (cancer enhanced, 22.8 pTPM)
- VEGFC: (cancer enhanced, 35.8 pTPM)
- VSTM4: (cancer enriched, 44.2 pTPM)
- WDR86: (cancer enhanced, 35.0 pTPM)
- WSCD2: (cancer enhanced, 6.4 pTPM)
- ZBED2: (cancer enriched, 101.1 pTPM)
- ZCCHC12: (cancer enriched, 402.5 pTPM)
- ZMAT4 (zinc finger matrin-type 4): (cancer enhanced, 4.2 pTPM)
- ZNF486: (cancer enhanced, 39.7 pTPM)
